TG(20:2n6/20:0/20:5(5Z,8Z,11Z,14Z,17Z))
Homo sapiens, Harmonizome dataset HMDB Metabolites of Enzymes

Link: http://www.hmdb.ca/metabolites/HMDB53325
Set type: metabolite
Association: protein-metabolite associations by manual literature curation
Measurement: association by literature curation

Genes (34):
- APOA1 (apolipoprotein A1)
- APOA4 (apolipoprotein A4)
- APOA5 (apolipoprotein A5)
- APOB (apolipoprotein B)
- APOC3 (apolipoprotein C3)
- APOE (apolipoprotein E)
- CD36 (CD36 molecule (CD36 blood group))
- CEL (carboxyl ester lipase)
- CES1 (carboxylesterase 1)
- CETP (cholesteryl ester transfer protein)
- CPT1A (carnitine palmitoyltransferase 1A)
- CPT1B (carnitine palmitoyltransferase 1B)
- CPT2 (carnitine palmitoyltransferase 2)
- DGAT1 (diacylglycerol O-acyltransferase 1)
- DGAT2 (diacylglycerol O-acyltransferase 2)
- LIPA (lipase A, lysosomal acid type)
- LIPC (lipase C, hepatic type)
- LIPE (lipase E, hormone sensitive type)
- LIPF (lipase F, gastric type)
- LIPG (lipase G, endothelial type)
- LPL (lipoprotein lipase)
- MGLL (monoglyceride lipase)
- MOGAT1 (monoacylglycerol O-acyltransferase 1)
- MOGAT2 (monoacylglycerol O-acyltransferase 2)
- MOGAT3 (monoacylglycerol O-acyltransferase 3)
- MTTP (microsomal triglyceride transfer protein)
- P4HB (prolyl 4-hydroxylase subunit beta)
- PLB1 (phospholipase B1)
- PNLIP (pancreatic lipase)
- PNLIPRP1 (pancreatic lipase related protein 1)
- PNLIPRP2 (pancreatic lipase related protein 2 (gene/pseudogene))
- PNPLA3 (patatin like domain 3, 1-acylglycerol-3-phosphate O-acyltransferase)
- PNPLA4 (patatin like domain 4, phospholipase and triacylglycerol lipase)
- SLC27A1 (solute carrier family 27 member 1)
